PMC4471824-mmc4.xlsx-Up-Downregulated Genes-Unnamed 4
Homo sapiens, Enrichr library Rummagene signatures

Study: PMC4471824
Set type: gene sets mined from supplementary tables of open-access papers
Resource: https://rummagene.com/

Labelled up (38):
- ACTA1 (actin alpha 1, skeletal muscle)
- ALAS2 (5'-aminolevulinate synthase 2)
- ALDH1A2 (aldehyde dehydrogenase 1 family member A2)
- ALDH1A3 (aldehyde dehydrogenase 1 family member A3)
- ANKRD44 (ankyrin repeat domain 44)
- APCDD1 (APC down-regulated 1)
- APOC3 (apolipoprotein C3)
- ATP8B1 (ATPase phospholipid transporting 8B1)
- CD22 (CD22 molecule)
- CHRDL1 (chordin like 1)
- DGAT2 (diacylglycerol O-acyltransferase 2)
- EDNRA (endothelin receptor type A)
- EMX2 (empty spiracles homeobox 2)
- FOXA3 (forkhead box A3)
- FOXF2 (forkhead box F2)
- GDAP1L1 (ganglioside induced differentiation associated protein 1 like 1)
- GPM6A (glycoprotein M6A)
- HOXD4 (homeobox D4)
- HS3ST3B1 (heparan sulfate-glucosamine 3-sulfotransferase 3B1)
- IFI44L (interferon induced protein 44 like)
- ITGB8 (integrin subunit beta 8)
- ITIH3 (inter-alpha-trypsin inhibitor heavy chain 3)
- KISS1 (KiSS-1 metastasis suppressor)
- MAP2 (microtubule associated protein 2)
- MYL9 (myosin light chain 9)
- OGN (osteoglycin)
- PTGDS (prostaglandin D2 synthase)
- PTX3 (pentraxin 3)
- RAB25 (RAB25, member RAS oncogene family)
- REN (renin)
- SCG5 (secretogranin V)
- SIX1 (SIX homeobox 1)
- SLC34A2 (solute carrier family 34 member 2)
- SMTN (smoothelin)
- ST18 (ST18 C2H2C-type zinc finger transcription factor)
- TMEFF2 (transmembrane protein with EGF like and two follistatin like domains 2)
- TNNC2 (troponin C2, fast skeletal type)
- TSPAN8 (tetraspanin 8)
